NCI-H2818
Homo sapiens, Harmonizome dataset Sanger Dependency Map Cancer Cell Line Proteomics

cell line derived from Mesothelioma Unknown (Cell Model Passports, SIDM00520)

Link: https://cellmodelpassports.sanger.ac.uk/passports/SIDM00520
Set type: cell line
Association: gene-cell line associations by differential expression of genes across cell lines
Measurement: protein expression by mass spectrometry

Higher abundance (100):
- RAPH1 (Ras association (RalGDS/AF-6) and pleckstrin homology domains 1)
- PLXDC2 (plexin domain containing 2)
- PRAF2 (PRA1 domain family member 2)
- LPCAT4 (lysophosphatidylcholine acyltransferase 4)
- RDX (radixin)
- CCNYL1 (cyclin Y like 1)
- BAG3 (BAG cochaperone 3)
- BAD (BCL2 associated agonist of cell death)
- THY1 (Thy-1 cell surface antigen)
- CACTIN (cactin, spliceosome C complex subunit)
- PI4KA (phosphatidylinositol 4-kinase alpha)
- STAT1 (signal transducer and activator of transcription 1)
- IRF2BP1 (interferon regulatory factor 2 binding protein 1)
- PLSCR1 (phospholipid scramblase 1)
- CKAP4 (cytoskeleton associated protein 4)
- BAZ1A (bromodomain adjacent to zinc finger domain 1A)
- PYM1 (PYM1 exon junction complex associated factor)
- RBBP5 (RB binding protein 5, histone lysine methyltransferase complex subunit)
- IQGAP2 (IQ motif containing GTPase activating protein 2)
- PTTG1IP (PTTG1 interacting protein)
- NAPA (NSF attachment protein alpha)
- LRP1 (LDL receptor related protein 1)
- RP2 (RP2 activator of ARL3 GTPase)
- RNH1 (ribonuclease/angiogenin inhibitor 1)
- FLNC (filamin C)
- TOLLIP (toll interacting protein)
- NAA35 (N-alpha-acetyltransferase 35, NatC auxiliary subunit)
- XPR1 (xenotropic and polytropic retrovirus receptor 1)
- MMS19 (MMS19 cytosolic iron-sulfur assembly component)
- TRIM25 (tripartite motif containing 25)
- IFIT1 (interferon induced protein with tetratricopeptide repeats 1)
- ATF7IP (activating transcription factor 7 interacting protein)
- MAPK9 (mitogen-activated protein kinase 9)
- DNAJB4 (DnaJ heat shock protein family (Hsp40) member B4)
- IFIT3 (interferon induced protein with tetratricopeptide repeats 3)
- CD63 (CD63 molecule)
- RAPGEF4 (Rap guanine nucleotide exchange factor 4)
- EVC2 (EvC ciliary complex subunit 2)
- CDKAL1 (CDKAL1 threonylcarbamoyladenosine tRNA methylthiotransferase)
- EPS15L1 (epidermal growth factor receptor pathway substrate 15 like 1)
- RIC8A (RIC8 guanine nucleotide exchange factor A)
- PLOD2 (procollagen-lysine,2-oxoglutarate 5-dioxygenase 2)
- ARNT (aryl hydrocarbon receptor nuclear translocator)
- PNO1 (partner of NOB1 homolog)
- CDS2 (CDP-diacylglycerol synthase 2)
- PURA (purine rich element binding protein A)
- PKP4 (plakophilin 4)
- YTHDC1 (YTH N6-methyladenosine RNA binding protein C1)
- MX2 (MX dynamin like GTPase 2)
- GPRC5A (G protein-coupled receptor class C group 5 member A)
- CLTB (clathrin light chain B)
- P4HA2 (prolyl 4-hydroxylase subunit alpha 2)
- IKBIP (IKBKB interacting protein)
- RNF185 (ring finger protein 185)
- PDLIM2 (PDZ and LIM domain 2)
- IL6ST (interleukin 6 cytokine family signal transducer)
- ISG15 (ISG15 ubiquitin like modifier)
- BRI3 (brain protein I3)
- MAN1B1 (mannosidase alpha class 1B member 1)
- SP100 (SP100 nuclear body protein)
- TMEM59 (transmembrane protein 59)
- UBXN6 (UBX domain protein 6)
- CLIC4 (CLIC family member 4)
- GEMIN6 (gem nuclear organelle associated protein 6)
- GCC2 (GRIP and coiled-coil domain containing 2)
- TFIP11 (tuftelin interacting protein 11)
- PLS3 (plastin 3)
- UAP1 (UDP-N-acetylglucosamine pyrophosphorylase 1)
- EHD1 (EH domain containing 1)
- ICAM1 (intercellular adhesion molecule 1)
- CNTRL (centriolin)
- STAT2 (signal transducer and activator of transcription 2)
- SERPINB6 (serpin family B member 6)
- PACS1 (phosphofurin acidic cluster sorting protein 1)
- EEA1 (early endosome antigen 1)
- LAMTOR1 (late endosomal/lysosomal adaptor, MAPK and MTOR activator 1)
- PEA15 (proliferation and apoptosis adaptor protein 15)
- TXNRD1 (thioredoxin reductase 1)
- PTDSS2 (phosphatidylserine synthase 2)
- PAWR (pro-apoptotic WT1 regulator)
- NEK7 (NIMA related kinase 7)
- GNAQ (G protein subunit alpha q)
- MACF1 (microtubule actin crosslinking factor 1)
- MYO5C (myosin VC)
- RGS22 (regulator of G protein signaling 22)
- SH3GLB1 (SH3 domain containing GRB2 like, endophilin B1)
- TJAP1 (tight junction associated protein 1)
- CAPN2 (calpain 2)
- CYBRD1 (cytochrome b reductase 1)
- MX1 (MX dynamin like GTPase 1)
- EDIL3 (EGF like and discoidin domains 3)
- TMEM109 (transmembrane protein 109)
- FHL2 (four and a half LIM domains 2)
- PODXL (podocalyxin like)
- NFASC (neurofascin)
- SQSTM1 (sequestosome 1)
- PRKAA1 (protein kinase AMP-activated catalytic subunit alpha 1)
- MTERF4 (mitochondrial transcription termination factor 4)
- ALPG (alkaline phosphatase, germ cell)
- OAS3 (2'-5'-oligoadenylate synthetase 3)

Lower abundance (97):
- ERVK-5 (endogenous retrovirus group K member 5)
- CNNM4 (cyclin and CBS domain divalent metal cation transport mediator 4)
- NPR2 (natriuretic peptide receptor 2)
- SMU1 (SMU1 DNA replication regulator and spliceosomal factor)
- VAC14 (VAC14 component of PIKFYVE complex)
- BPNT1 (3'(2'), 5'-bisphosphate nucleotidase 1)
- CMSS1 (cms1 ribosomal small subunit homolog)
- UBAP2 (ubiquitin associated protein 2)
- SIN3A (SIN3 transcription regulator family member A)
- EIF1AD (eukaryotic translation initiation factor 1A domain containing)
- ISY1 (ISY1 spliceosome associated protein)
- GLYCTK (glycerate kinase)
- AUP1 (AUP1 lipid droplet regulating VLDL assembly factor)
- DHX15 (DEAH-box helicase 15)
- CPSF3 (cleavage and polyadenylation specific factor 3)
- TMA16 (translation machinery associated 16 homolog)
- CYP11A1 (cytochrome P450 family 11 subfamily A member 1)
- ACY1 (aminoacylase 1)
- XPO7 (exportin 7)
- PRMT3 (protein arginine methyltransferase 3)
- PMM1 (phosphomannomutase 1)
- UBR5 (ubiquitin protein ligase E3 component n-recognin 5)
- WTAP (WT1 associated protein)
- CDCA5 (cell division cycle associated 5)
- PAXBP1 (PAX3 and PAX7 binding protein 1)
- NPEPL1 (aminopeptidase like 1)
- XRN1 (5'-3' exoribonuclease 1)
- AP1G2 (adaptor related protein complex 1 subunit gamma 2)
- XRCC5 (X-ray repair cross complementing 5)
- AGMAT (agmatinase (putative))
- EXOSC9 (exosome component 9)
- MFSD6 (major facilitator superfamily domain containing 6)
- RBM33 (RNA binding motif protein 33)
- FAM32A (family with sequence similarity 32 member A)
- MSL1 (MSL complex subunit 1)
- PPIL4 (peptidylprolyl isomerase like 4)
- MARCKSL1 (MARCKS like 1)
- TDRKH (tudor and KH domain containing)
- EXOSC6 (exosome component 6)
- EXOC5 (exocyst complex component 5)
- FECH (ferrochelatase)
- PTPRN2 (protein tyrosine phosphatase receptor type N2)
- PPIP5K2 (diphosphoinositol pentakisphosphate kinase 2)
- TYSND1 (trypsin like peroxisomal matrix peptidase 1)
- SSU72 (SSU72 homolog, RNA polymerase II CTD phosphatase)
- CCNT1 (cyclin T1)
- PPM1B (protein phosphatase, Mg2+/Mn2+ dependent 1B)
- PMM2 (phosphomannomutase 2)
- ABCB1 (ATP binding cassette subfamily B member 1)
- NXF1 (nuclear RNA export factor 1)
- SNW1 (SNW domain containing 1)
- PTRHD1 (peptidyl-tRNA hydrolase domain containing 1)
- NFIA (nuclear factor I A)
- TAF10 (TATA-box binding protein associated factor 10)
- ETS1 (ETS proto-oncogene 1, transcription factor)
- RRP36 (ribosomal RNA processing 36)
- CAB39 (calcium binding protein 39)
- VEZF1 (vascular endothelial zinc finger 1)
- ALG5 (ALG5 dolichyl-phosphate beta-glucosyltransferase)
- ISG20L2 (interferon stimulated exonuclease gene 20 like 2)
- PRIM2 (DNA primase subunit 2)
- PPP2R5C (protein phosphatase 2 regulatory subunit B'gamma)
- RBM15 (RNA binding motif protein 15)
- PPP4R2 (protein phosphatase 4 regulatory subunit 2)
- MBD3 (methyl-CpG binding domain protein 3)
- IFRD2 (interferon related developmental regulator 2)
- SRSF6 (serine and arginine rich splicing factor 6)
- KIF22 (kinesin family member 22)
- CTR9 (CTR9 component of Paf1/RNA polymerase II complex)
- HSD17B8 (hydroxysteroid 17-beta dehydrogenase 8)
- GGA1 (golgi associated, gamma adaptin ear containing, ARF binding protein 1)
- LSM14A (LSM14A mRNA processing body assembly factor)
- SYMPK (symplekin scaffold protein)
- POGZ (pogo transposable element derived with ZNF domain)
- DUS3L (dihydrouridine synthase 3 like)
- PPP1R9B (protein phosphatase 1 regulatory subunit 9B)
- TIMM8A (translocase of inner mitochondrial membrane 8A)
- OSGEP (O-sialoglycoprotein endopeptidase)
- VRK1 (VRK serine/threonine kinase 1)
- COX8A (cytochrome c oxidase subunit 8A)
- MAEA (macrophage erythroblast attacher, E3 ubiquitin ligase)
- RFC3 (replication factor C subunit 3)
- MEMO1 (mediator of cell motility 1)
- SF3B6 (splicing factor 3b subunit 6)
- GLYR1 (glyoxylate reductase 1 homolog)
- ACTR1B (actin related protein 1B)
- TRIP13 (thyroid hormone receptor interactor 13)
- EDC4 (enhancer of mRNA decapping 4)
- SAP30 (Sin3A associated protein 30)
- MINK1 (misshapen like kinase 1)
- SREK1 (splicing regulatory glutamic acid and lysine rich protein 1)
- ACOX1 (acyl-CoA oxidase 1)
- TYK2 (tyrosine kinase 2)
- SLC44A1 (solute carrier family 44 member 1)
- OGFOD3 (2-oxoglutarate and iron dependent oxygenase domain containing 3)
- CLCN3 (Cl-/H+ antiporter 3)
- NCOA6 (nuclear receptor coactivator 6)
